Phenotype: normal protein kinase activity during cellular response to methyl methanesulfonate
Species: Schizosaccharomyces pombe
Database: PomBase single-locus phenotype annotations
Description: A molecular function phenotype in which the observed rate of a protein kinase activity is normal (i.e. indistinguishable from wild type) during a cellular response to methyl methanesulfonate.
Identifier: FYPO:0007882
Synonyms: normal protein kinase activity during cellular response to MMS
Parent terms: is a normal protein kinase activity

Genes whose perturbation gives this phenotype (1):
- hst4 (histone deacetylase, Sirtuin family, NAD-dependent Hst4): hst4-4SA (amino_acid_mutation, Not assayed or wild type, Enzyme assay data) PMID:34608864
